Organism: Saccharomyces cerevisiae S288C
Source: Saccharomyces Genome Database phenotype annotations

Genes whose perturbation gives this phenotype (1):
- DAL5 (allantoate permease): null, classical genetics PMID:16429164

Phenotype: utilization of nitrogen source: absent (Ala-Leu)
Parent terms: is a utilization of nitrogen source: absent
